Organism: Homo sapiens
Source: Harmonizome dataset GO Molecular Function Annotations 2025
Set type: molecular function
Association: gene-molecular function associations from curated gene annotations
Measurement: association by literature curation

Genes (11):
C1D, CEMIP, CLTA, CLTB, DNAJC6, GPR107, LDLR, LMBRD1, PICALM, SNAP91, TOM1

Gene list: clathrin heavy chain binding
Interacting selectively and non-covalently with a clathrin heavy chain. (Gene Ontology, GO_0032050)
Link: http://amigo.geneontology.org/amigo/term/GO:0032050
